Organism: Homo sapiens
Source: Enrichr library GTEx Aging Signatures 2021
Set type: genes differentially expressed between older and younger samples
Resource: https://gtexportal.org/

Up-regulated or higher (250):
CFAP299, ADAMTS7P4, CTRB2, LINC01444, LINC02458, DPP4-DT, CTHRC1, HABP2, HAVCR1, HECW1, MTND1P23, RAB39B, APOC3, LOC105369187, PRSS1, PRKCQ-AS1, CXCL6, CPA1, LY96, CELA2A, PRSS2, EYA4, CDX1, STEAP1, RN7SL861P,
TNFRSF11B, TAF1A-AS1, GC, SEMA3A, RPS17P1, SEC24AP1, CLPS, POPDC1-AS1, TNFSF14, FGF16, USP17L2, BTG4, PTCHD4, PRAC2, LRRIQ1, MSC-AS1, VN1R103P, ORM2, KCTD16, CRIPTO, LINC02167, LINC02511, LRRC2, MRGPRE, NPIPA5,
HCG20, CDKN2B-AS1, ORM1, SERPINE1, VWCE, FGL1, FGA, LHFPL3-AS2, LRCH2, THY1, RPSAP53, PURPL, CTSK, IGF2BP1, ZIC4, TNIP3, LINC01285, UBE2D3P3, RIMBP3, FGB, ZFHX4, ZFP57, PAX6, ERICH2-DT, PTX3,
LINC01914, LINC00677, PTPRO, RAB33A, ANKRD30B, PHB1P5, ITIH1, KRABD1-AS1, CES1P1, BMS1P22, RPSAP52, LINC02872, ABCB5, UCHL1, LIMS4, LINC01730, LUM, ALPK2, LRRC19, BCAP31P2, ONECUT2, DUXAP8, SHCBP1L, ISL2, HRK,
LINC00595, CTRB1, CXCL2, TRIM58, LINC01291, OR7E12P, IFITM4P, LHFPL4, DPP4, GTSF1, XAF1, KAT7P1, TMEM92-AS1, CXCL9, LINC01114, KLHL4, MILR1, STAB2, GPR85, GBP5, ROCK1P1, LINC01204, LOC101929130, GSTT2, HTR1B,
MPHOSPH10P3, TFPI2, LINC00870, CRP, SLC12A1, LINC02454, GSDME, SULT1C2, BCAP31P1, KCND2, FAP, FGG, SLFN14, DISP2, CELA3A, SCN2A, LINC02182, OR2W3, LOC101927745, JCHAIN, TNFSF4, CDKN2A, GDF15, LOC283387, CCNYL2,
ZNF804A, RPL7P44, CXCL5, NXF3, PTGIS, RPL5P22, MMP2, LINC02078, TSSC2, MX2, SALL1, PARP15, HTR2A, SLC7A14, ESM1, RFX8, TRIM22, GATA5, LINC02432, TMC2, ACSM5, TARID, GRIK4, CADM3, MAS1LP1,
CD70, CLDN11, TRPA1, CXCL3, NOX4, SAMD3, F2, COL25A1-DT, LINC01121, CYP26C1, ADAM33, HGF, HMGA2, OR1H1P, PNLIPRP2, PPFIA2, LOC101927040, TNFSF18, EDA2R, LOC574538, LOC101927727, LINC00506, HIF1A-AS1, APOH, GPR149,
LOC101928932, LINC02104, PIWIL1, VGLL2, MOG, ANKRD7, TSIX, SLC2A2, LINC00313, XIST, LINC01443, LOC644135, TRPC4, MARCHF4, MRGPRF-AS1, PYHIN1, SPOCD1, GREM1, RRN3P2, LMO3, CELA3B, DYNLT5, LINC01352, INTS4P1, MMP1,
CACNA2D3-AS1, C16orf89, LOC101927476, SMG1P4, GPR15, RPSAP61, AIM2, LOC105370027, RPL32P32, RTP4, ALB, LOC101929532, ADH4, HMGA2-AS1, HHATL, CNGA3, SERPINA10, LINC02577, KCNJ6, CXCL10, SPEM2, TBX21, UICLM, PNLIP, LOC102724684

Down-regulated or lower (250):
AADACL3, ACTBL2, ADIPOQ, ALDH1L1, ALOX15B, ALX4, AMBN, ANGPTL7, AQP5, ATP6V0A4, AWAT1, AWAT2, BCAN, BHLHA15, C2orf72, CA6, CALHM4, CALML3, CALML5, CAMSAP3, CASP14, CBLN2, CDH12, CECR2, CGA,
CHP2, CHRNA2, CIDEA, CIDEC, CLCNKA, CRABP1, CRCT1, CRNN, CST1, CST2, CST6, CTNND2, CXCL13, CYP4F22, CYP4F29P, CYP4F8, DCD, DDX3Y, DGAT2L6, DSC1, DSG1, DSG4, EIF1AY, ELOVL3, ENTPD2,
F5, FABP9, FOXI1, FRMPD1, FUT9, GABRP, GJB1, GJB6, GPD1, GPR12, GPRC5D, GPRIN2, GRIA2, GYG2P1, H19, HMGCS2, HSD3B1, KDM5D, KLK6, KRT2, KRT25, KRT26, KRT27, KRT28, KRT31,
KRT32, KRT33A, KRT33B, KRT34, KRT35, KRT36, KRT38, KRT6B, KRT6C, KRT7, KRT71, KRT74, KRT75, KRT78, KRT79, KRT81, KRT82, KRT83, KRT84, KRT85, KRT86, KRTAP1-1, KRTAP1-3, KRTAP10-1, KRTAP10-10,
KRTAP10-11, KRTAP10-12, KRTAP10-2, KRTAP10-3, KRTAP10-4, KRTAP10-5, KRTAP10-6, KRTAP10-7, KRTAP10-8, KRTAP10-9, KRTAP11-1, KRTAP12-1, KRTAP12-2, KRTAP12-3, KRTAP13-1, KRTAP13-2, KRTAP16-1, KRTAP17-1, KRTAP19-1, KRTAP19-3, KRTAP19-5, KRTAP2-1, KRTAP2-2, KRTAP2-4, KRTAP24-1,
KRTAP26-1, KRTAP29-1, KRTAP3-1, KRTAP3-2, KRTAP3-3, KRTAP4-1, KRTAP4-11, KRTAP4-12, KRTAP4-2, KRTAP4-3, KRTAP4-4, KRTAP4-5, KRTAP4-6, KRTAP4-7, KRTAP4-8, KRTAP4-9, KRTAP5-11, KRTAP5-3, KRTAP5-4, KRTAP5-5, KRTAP5-6, KRTAP5-7, KRTAP5-8, KRTAP7-1, KRTAP8-1,
KRTAP9-2, KRTAP9-3, KRTAP9-4, KRTAP9-7, KRTAP9-8, KRTAP9-9, LCE1B, LCE1C, LCE6A, LCN10, LGALS12, LGALS7, LMAN1L, LOC101929457, LORICRIN, LPL, LRRC26, LRRC38, LY6G6C, LY6G6D, LYG2, MAGEA11, MAPK4, MB, MMP7,
MOGAT1, MOGAT2, MSLN, MUCL1, MYBPC1, MYH6, NELL1, NLGN4Y, NLRP2, NPPC, NWD1, OPRPN, OR7A5, PADI2, PADI3, PAX1, PCK1, PCSK2, PIP, PIRT, PLA2G2E, PLA2G2F, PLPPR5, PM20D1, PNPLA5,
PPP1R1B, PRKY, PRR9, PSAPL1, RBP2, RBP4, RHCG, RPRML, RPS4Y1, SCGB1D2, SCGB2A2, SCNN1G, SEC14L6, SERTM1, SLC13A2, SLC15A1, SLC5A8, SLCO4C1, SLURP1, SNCAIP-AS3, SPINK7, SPRR1A, SPRR4, SRY, SULT2B1,
TBL1Y, TCHH, TFAP2B, TGM3, TGM5, TGM6, THRSP, TMEM213, TMEM63C, TMPRSS13, TMPRSS2, TRARG1, TRIM55, TTTY14, TUSC8, TXLNGY, TYR, UGT2A1, UNC5D, USP9Y, UTY, VSTM2A, WFDC5, WFDC6, ZFY

Gene list: GTEx Skin 20-29 vs 40-49
